Organism: Homo sapiens
Source: KEA3, ARCHS4.coexp library
Content: genes co-expressed with the kinase across public RNA-seq samples

Co-expressed genes (299):
ABCC2, ABLIM3, ACSL3, ACSL4, ADAM9, ADGRG6, AFF4, AGAP1, AHCTF1, AHNAK, AK5, AKAP11, AKAP12, AKT3, AMOTL1, ANK2, ANKRD11, ANKRD17, ANLN, ANO6, APOB, ARFGEF2, ARHGAP18, ARHGAP21, ARHGAP29,
ARHGAP32, ARHGAP35, ARHGAP5, ARHGEF12, ARPP19, ARPP21, ASCC3, ASH1L, ASPH, ASXL2, ATP2A2, ATP9A, ATRNL1, BAZ1B, BCL2L2, BIRC6, BLTP1, BMPR2, BPIFB2, BPNT2, BTBD1, CACNA2D1, CALD1, CALU, CAMSAP2,
CANX, CAST, CAVIN1, CCK, CD2AP, CDC42BPA, CDC42BPB, CEP350, CHML, CIT, CKAP5, CLIC4, CLIP1, CLTC, COL27A1, CREG2, CRIM1, CTDSPL, CTNNAL1, DAB2, DCAF6, DDR2, DLC1, DLG1, DNAJC13,
DOCK1, DOCK9, DPY19L1, DST, DYNC1H1, DYNC1LI2, ECPAS, EEA1, EFR3A, EHBP1, EIF3A, EIF4G3, ENDOD1, EPB41L2, ERBIN, EXOC6B, FAM120A, FAM20B, FAT1, FERMT2, FEZ2, FILIP1L, FLNB, FMNL2, FNDC3B,
FZD4, GABRA4, GNG12, GOLGA4, GOLGB1, GPD2, GRIN2A, GRIN2B, GSK3B, GUCY1A2, HDLBP, HECTD1, HERC2, HLF, HNRNPU, HS2ST1, HUWE1, ICE1, IL6ST, INPP5A, IPO7, IRS1, ITGA1, ITGA2, ITGAV,
ITGB1, ITGB5, ITIH2, ITPRID2, KALRN, KCNA2, KCNQ5, KIF13A, KIF1B, KIF1C, KIF5B, KPNB1, KTN1, LAMA4, LAMB1, LAMC1, LGR4, LIFR, LIMA1, LMAN1, LMO7, LMTK2, LPP, LRPPRC, MACF1,
MAN1A2, MAP1A, MAP4, MAP4K4, MATN3, MBNL2, MED13, MPDZ, MPRIP, MTCL1, MTRNR2L1, MYCBP2, MYLK, MYO1B, MYO1C, MYO1E, MYO5A, MYO9A, MYOF, MYPN, NCKAP1, NDUFS1, NEK7, NEXN, NF1,
NFAT5, NFE2L1, NID1, NOMO2, NOTUM, NPTN, NRSN1, NUFIP2, OPA1, OSMR, PAFAH1B1, PALM2AKAP2, PANK3, PARD3, PARVA, PCM1, PCYOX1, PDE3A, PDE4D, PDE4DIP, PDE5A, PDS5A, PEG3, PIK3C2A, PKN2,
PKP4, PLCB1, PLOD2, PPFIBP1, PPP3R1, PRKDC, PSD3, PTK2, PTPN11, PTPN14, PTPRK, PTPRM, PURA, QSER1, RAD23B, RAD50, RAI14, RALGAPA1, RANBP2, RAPGEF5, RASGRF1, RASGRF2, RASSF8, RBFOX1, RHOBTB1,
RIF1, RNF11, RNF169, RPS6KA3, RRBP1, RTN4, SACS, SAMD4A, SASH1, SEC23A, SECISBP2L, SELENOI, SEMA4G, SEPTIN10, SEPTIN11, SETD7, SGCD, SH3D19, SH3PXD2A, SLC38A2, SLK, SLMAP, SMG1, SNTB2, SORBS1,
SORT1, SPAG9, SPRED1, SPTAN1, SPTBN1, STRN, STXBP5, SVIL, TAOK1, TEAD1, TJP1, TLN2, TM9SF3, TMEM131, TMEM181, TMEM245, TMOD3, TMTC1, TNPO1, TPM4, TPR, TRAM2, TRIM44, TRIO, TRIP12,
UBE3C, UBR3, UBR5, UGGT1, UHMK1, USP13, USP24, USP34, UTRN, VCL, VPS13A, VPS13D, VWA8, WDFY3, WNK1, WWC2, XPO1, YES1, YWHAG, ZBTB38, ZFP91, ZFYVE9, ZMYND11, ZYG11B

Kinase: ROCK2 (Rho associated coiled-coil containing protein kinase 2)
